Organism: Homo sapiens
Source: ChEA3 tissue library, lung
Content: genes co-expressed with the factor in samples of this tissue

Co-expressed genes (300):
DCAF12L1 KRT28 AMH HELT CILP2 HMGB3P10 MSX2 CDH24 OR2H5P DUSP9 TFAP2B VCX TUBB2B COL2A1 CT45A2 TDRD9 UTS2R DLX5 PHB1P6 LRIT3 ZNF833P ZNF285BP FOXD4L1 OR2H2 RNF113B
GPR62 CT45A8 MRPL40P1 AP002530.2 AC017104.4 MYLK2 CT45A9 TMEM183AP1 DHX9 ANKRD34B RP4-612B18.3 HOXD13 RP11-38J22.2 SEPHS1 RP11-197B12.1 RP4-597N16.1 TXNRD3 MREGP1 AC090286.2 RPS15AP36 SRRM5 RP1-101K10.4 VN1R37P RP11-565J7.1 CENPF
POU2AF3 AK4P5 PLK5 ZNF519P4 PCDH19 BNIP3P9 AC009336.19 POU4F3 FOXD4L6 HNRNPA1 AMY2A AC006548.26 DCAF4L1 AP001331.1 PHB1P5 NUF2 HMGN1P13 DBIP2 RP11-66N11.6 FOXI1 AL022345.7 RP11-488L18.6 CENPL RUMY3 FREY1
ADGRB2 RAP1GAP2 SPMIP10 RP11-1021O19.2 SOX9 ACTG1P22 FDPSP8 CDH22 HMX1 RP11-84C10.1 PARP1 SMC4 RP11-1167A19.6 ADNP2 CCSAP CLCP2 OR7M1P VHLL LMNB1 GTSE1 DIRAS1 AL022345.10 HNRNPR SMC1B FOXD4L4
ZWINT KIF18B VN1R90P CIMAP1D ILF3 AHCTF1 LL0XNC01-240C2.1 SEPTIN14P12 H3-3A ZKSCAN8P2 ZNF560 MTA2 ZNF841 UHRF1 CBX2 ESPL1 RORB TRA2B GS1-304P7.1 SPINK6 TUBB ZCCHC12 GSTT2B CTD-2367A17.1 AC008268.2
OR11M1P PITX2 KCNAB3 FEN1 HMGN5 UBL4B CDCA5 C22orf31 RP11-734C14.2 AP002414.1 GTF3C4 RP11-460N20.7 DNMT1 AC117947.1 EIF4A1 PLEKHG4 CNTF FBXO5 CTB-60B18.15 HOXC9 C1QL4 FOXM1 TMEFF2 HNRNPA3 SNRPFP2
HOXC10 QRFP TDRD1 ST8SIA2 PCDHB2 TNPO2 CCDC185 RP11-751K21.1 RUMY4 RGS21 ZNF432 SRSF1 PES1 GATAD2A RAVER1 RPL12P30 EIF4H ANLN LIN9 IQGAP3 ZNF676 CS CGB8 RP11-447H19.2 RP3-336K20__B.2
EIF3KP1 MTATP6P16 CFL1P8 ZNF418 CGB1 ECSIT HMGB2 PIRT PNN ANP32E E2F8 FAM169A SMC1A KRI1 GBA1LP YBX2 UBE2QL1 CDK2 AACSP1 DTL AC119403.1 TRIM28 TEX15 MCM7 TRMT1
GS1-304P7.2 CDC20 OR2T8 GAB4 BAZ1B RP11-325P15.1 CCT3 ZNF525 HNRNPA0 SMPD4 RP5-1099C19.2 RP11-15H20.2 BUB1B CERS6 RP11-216N14.5 AC000095.9 ZNF107 PAK6 TIMELESS CT45A1 XRCC6 TRMU TCF3 LMNB2 ADAM1A
CTD-2561J22.2 PODXL2 SLC25A6P4 CKAP2L UBQLN4 ERVV-2 THOP1 XAGE1B WNT9A CENPE RP11-121C6.4 BNIP3P24 PALS1 ASPM HOXD4 VN2R19P IPO9 GPR161 RP11-115N12.1 PLK4 SMARCA4 SOWAHA ARHGAP11A POGK PSMD2
FAM111B TXNDC16 EIF5A AC018641.7 TPX2 NF2 RACGAP1 MEX3A ZNF317 RP11-478C6.6 TTLL12 HOXA9 TCF19 CORT MARK2P9 SOSTDC1 AC013439.4 TOP3A PELP1 PCDHA7 MTCO2P16 RP13-128O4.3 NUP133 GRIK2 TARDBP
HNRNPF SGTA CENPV H2BW2 NSG1 ESPNL VN1R28P FH NOLC1 YWHAE KDM2A NACC1 SUPT16H XAGE1A AC006130.4 NUP160 CHAF1A POLE3 TMSB15A NEK2 CNTROB HDAC9 UBR7 SETD1B KLHL29

Transcription factor: GBX1 (gastrulation brain homeobox 1)
